Gene list: peptidyl-cysteine modification
Species: Homo sapiens
Database: Harmonizome dataset GO Biological Process Annotations 2023
Description: The modification of peptidyl-cysteine. (Gene Ontology, GO_0018198)
Link: http://amigo.geneontology.org/amigo/term/GO_0018198
Set type: biological process
Association: gene-biological process associations from curated gene annotations
Measurement: association by literature curation

Genes (10):
- CHCHD4 (coiled-coil-helix-coiled-coil-helix domain containing 4)
- HHAT (hedgehog acyltransferase)
- NOS1 (nitric oxide synthase 1)
- NOS2 (nitric oxide synthase 2)
- PARK7 (Parkinsonism associated deglycase)
- PRDX3 (peroxiredoxin 3)
- RAB6A (RAB6A, member RAS oncogene family)
- S100A8 (S100 calcium binding protein A8)
- S100A9 (S100 calcium binding protein A9)
- TMX3 (thioredoxin related transmembrane protein 3)
